Cell type: Pharyngeal_intestinal_valve, Embryos
Species: Caenorhabditis elegans
Database: singleCellBase
Papers: C. elegansA lineage-resolved molecular atlas of embryogenesis at single-cell resolution
Tissue: Embryos

Markers, PMID 31488706 (5):
- cwn-2 (Protein Wnt-2)
- fos-1 (Transcription factor fos-1)
- lec-8 (putative galaptin lec-8)
- ttx-1 (Homeobox protein ttx-1)
- unc-62 (Homeobox protein unc-62)
